Organism: Rattus norvegicus
Source: Gene Ontology annotations
Aspect: molecular function
Evidence codes: IEA electronic annotation; ISO sequence orthology; ISS sequence or structural similarity

Genes annotated directly (3):
- Asmtl (acetylserotonin O-methyltransferase-like): enables, ISO
- Enpp3 (ectonucleotide pyrophosphatase/phosphodiesterase 3): enables, ISS; IEA; ISO
- Enpp1 (ectonucleotide pyrophosphatase/phosphodiesterase 1): enables, ISS; IEA; ISO

GO term: UTP diphosphatase activity
Catalysis of the reaction: UTP + H2O = UMP + H+ + diphosphate.
Identifier: GO:0036221
Synonyms: uridine triphosphate pyrophosphohydrolase activity
Parent terms: is a nucleoside triphosphate diphosphatase activity
